# beta-adrenergic receptor kinase activity

Organism: Canis lupus familiaris
Source: Gene Ontology annotations
Aspect: molecular function
Evidence codes: IEA electronic annotation

Catalysis of the reaction: [beta-adrenergic receptor] + ATP = [beta-adrenergic receptor]-phosphate + ADP + H+.

Genes annotated directly (2):
- GRK3 (G protein-coupled receptor kinase 3): enables, IEA
- GRK2 (G protein-coupled receptor kinase 2): enables, IEA

Identifier: GO:0047696
Parent terms: is a protein kinase activity
